Organism: Homo sapiens
Source: Rat Genome Database disease ontology annotations
Evidence codes: EXP inferred from experiment; IDA direct assay; ISO sequence orthology

Genes annotated directly (6):
- ALX4 (ALX homeobox 4): severity, IDA PMID:20140221
- APC (APC regulator of Wnt signaling pathway): EXP from CTD PMID:12810952
- CDX2 (caudal type homeobox 2): ISO PMID:9052785
- DEFA5 (defensin alpha 5): EXP from CTD PMID:15844706
- SEPTIN9 (septin 9): severity, IDA PMID:20140221
- SMO (smoothened, frizzled class receptor): ISO PMID:19427313

Further genes annotated to more specific terms (36):
- ABCB1 (ATP binding cassette subfamily B member 1)
- AKT1 (AKT serine/threonine kinase 1)
- ATM (ATM serine/threonine kinase)
- AXIN2 (axin 2)
- BMPR1A (bone morphogenetic protein receptor type 1A)
- BRCA1 (BRCA1 DNA repair associated)
- BRCA2 (BRCA2 DNA repair associated)
- C3 (complement C3)
- CD44 (CD44 molecule (IN blood group))
- CSF1R (colony stimulating factor 1 receptor)
- CTNNA1 (catenin alpha 1)
- CTNNB1 (catenin beta 1)
- CYP26A1 (cytochrome P450 family 26 subfamily A member 1)
- EGFR (epidermal growth factor receptor)
- F5 (coagulation factor V)
- FMO3 (flavin containing dimethylaniline monoxygenase 3)
- GREM1 (gremlin 1, DAN family BMP antagonist)
- HDAC2 (histone deacetylase 2)
- IHH (Indian hedgehog signaling molecule)
- ITIH4 (inter-alpha-trypsin inhibitor heavy chain 4)
- LRG1 (leucine rich alpha-2-glycoprotein 1)
- MCC (MCC regulator of Wnt signaling pathway)
- MIR155 (microRNA 155)
- MSH3 (mutS homolog 3)
- MUTYH (mutY DNA glycosylase)
- NTHL1 (nth like DNA glycosylase 1)
- PLCG1 (phospholipase C gamma 1)
- POLD1 (DNA polymerase delta 1, catalytic subunit)
- POLE (DNA polymerase epsilon, catalytic subunit)
- PTGS2 (prostaglandin-endoperoxide synthase 2)
- RABL3 (RAB, member of RAS oncogene family like 3)
- RBM20 (RNA binding motif protein 20)
- RNF43 (ring finger protein 43)
- SOD2 (superoxide dismutase 2)
- STK11 (serine/threonine kinase 11)
- VDR (vitamin D receptor)

Disease: Adenomatous Polyps
Benign neoplasms derived from glandular epithelium. (From Stedman, 25th ed)
Identifier: DOID:9001441
Synonyms: Adenomatous Polyp
Parent terms: is a adenoma; is a Polyps
Child terms with annotated genes: familial adenomatous polyposis (35); chromosome 10q23 deletion syndrome (1); Gastric Polyposis (4)
